AKT phosphorylates targets in the cytosol
Homo sapiens, miEAA, miRPathDB Reactome mature

microRNAs (41):
hsa-miR-152-3p hsa-miR-744-5p hsa-miR-654-3p hsa-miR-185-5p hsa-miR-4281 hsa-miR-126-3p hsa-miR-223-3p hsa-miR-499a-5p hsa-miR-15a-5p hsa-let-7b-3p hsa-miR-222-3p hsa-miR-143-3p hsa-miR-542-3p hsa-miR-145-5p hsa-miR-4700-3p hsa-miR-195-5p hsa-miR-184 hsa-let-7a-3p hsa-miR-3616-3p hsa-miR-1185-1-3p hsa-let-7f-2-3p hsa-miR-1185-2-3p hsa-miR-98-3p hsa-miR-6074 hsa-miR-22-3p
hsa-miR-365a-3p hsa-miR-708-5p hsa-miR-4643 hsa-let-7f-1-3p hsa-miR-29b-3p hsa-miR-29a-3p hsa-miR-519e-3p hsa-miR-133a-3p hsa-miR-208a-3p hsa-miR-203a-5p hsa-miR-515-3p hsa-miR-29c-3p hsa-miR-4504 hsa-miR-221-3p hsa-miR-582-5p hsa-miR-208b-3p
